phosphatidylinositol bisphosphate binding
Sus scrofa, Gene Ontology annotations

Binding to phosphatidylinositol bisphosphate.

Identifier: GO:1902936
Parent terms: is a anion binding
Child terms with annotated genes: phosphatidylinositol-4,5-bisphosphate binding (56); phosphatidylinositol-3,4-bisphosphate binding (19); phosphatidylinositol-3,5-bisphosphate binding (24)
Aspect: molecular function
Evidence codes: IBA biological aspect of ancestor; IEA electronic annotation

Genes annotated directly (4):
- TTPAL (alpha tocopherol transfer protein like): enables, IBA
- CLVS2 (clavesin 2): enables, IBA
- PIRT (phosphoinositide interacting regulator of transient receptor potential channels): enables, IBA; IEA
- CLVS1 (clavesin 1): enables, IBA

Genes annotated directly: enables, IEA (4):
- ADAP1 (ArfGAP with dual PH domains 1)
- ADAP2 (ArfGAP with dual PH domains 2)
- KCNH1 (potassium voltage-gated channel subfamily H member 1)
- OBSCN (obscurin, cytoskeletal calmodulin and titin-interacting RhoGEF)

Further genes annotated to more specific terms (72):
- COMMD1 (copper metabolism domain containing 1)
- SYT9 (synaptotagmin 9)
- KCNJ1 (potassium inwardly rectifying channel subfamily J member 1)
- GSDMD (gasdermin D)
- SVIL (supervillin)
- DNM1 (dynamin 1)
- RS1 (retinoschisin 1)
- SYT5 (synaptotagmin 5)
- LDLRAP1 (low density lipoprotein receptor adaptor protein 1)
- KCNQ1 (potassium voltage-gated channel subfamily Q member 1)
- HIP1 (huntingtin interacting protein 1)
- SESTD1 (SEC14 and spectrin domain containing 1)
- CGAS (cyclic GMP-AMP synthase)
- ALOX15 (arachidonate 15-lipoxygenase)
- SNX21 (sorting nexin family member 21)
- MAPKAP1 (MAPK associated protein 1)
- HIP1R (huntingtin interacting protein 1 related)
- SNX20 (sorting nexin 20)
- FLII (FLII actin remodeling protein)
- WIPI1 (WD repeat domain, phosphoinositide interacting 1)
- A0A287AA37
- MYO1G (myosin IG)
- PLEKHA5 (pleckstrin homology domain containing A5)
- NCF1 (neutrophil cytosolic factor 1)
- FRMPD4 (FERM and PDZ domain containing 4)
- PLEKHA2 (pleckstrin homology domain containing A2)
- PLEK2 (pleckstrin 2)
- FCHSD1 (FCH and double SH3 domains 1)
- AVIL (advillin)
- SDCBP2 (syndecan binding protein 2)
- EXOC7 (exocyst complex component 7)
- PLEKHA4 (pleckstrin homology domain containing A4)
- WDR45 (WD repeat domain 45)
- GSDME (gasdermin E)
- LOC100151870 (gasdermin-C)
- STING1 (stimulator of interferon response cGAMP interactor 1)
- FCHSD2 (FCH and double SH3 domains 2)
- KCNJ2 (potassium inwardly rectifying channel subfamily J member 2)
- GBF1 (golgi brefeldin A resistant guanine nucleotide exchange factor 1)
- SNX14 (sorting nexin 14)
- GSN (gelsolin)
- FZD7 (frizzled class receptor 7)
- SNX18 (sorting nexin 18)
- GSDMA (gasdermin A)
- GRAMD2A (GRAM domain containing 2A)
- AMER1 (APC membrane recruitment protein 1)
- AMER2 (APC membrane recruitment protein 2)
- ATP13A2 (ATPase cation transporting 13A2)
- TPCN1 (two pore segment channel 1)
- TPCN2 (two pore segment channel 2)
- LOC102165484 (gasdermin-A)
- GSDMB (gasdermin B)
- MARK1 (microtubule affinity regulating kinase 1)
- PLCZ1 (phospholipase C zeta 1)
- DNM2 (dynamin 2)
- PHLDA3 (pleckstrin homology like domain family A member 3)
- EXOC1 (exocyst complex component 1)
- PLCD1 (phospholipase C delta 1)
- PLA2G4E (phospholipase A2 group IVE)
- ARAP3 (ArfGAP with RhoGAP domain, ankyrin repeat and PH domain 3)
- DAPP1 (dual adaptor of phosphotyrosine and 3-phosphoinositides 1)
- WIPI2 (WD repeat domain, phosphoinositide interacting 2)
- VILL (villin like)
- TWF2 (twinfilin actin binding protein 2)
- RAG2 (recombination activating 2)
- LOC100627175 (GRAM domain containing 2-like)
- CAPG (capping actin protein, gelsolin like)
- TULP1 (TUB like protein 1)
- KIF16B (kinesin family member 16B)
- SNAP91 (synaptosome associated protein 91)
- SCIN (scinderin)
- VIL1 (villin 1)
